Organism: Saccharomyces cerevisiae S288C
Source: Alliance of Genome Resources disease annotations
Evidence codes: IEA electronic annotation

Associated genes (2):
- RNR2 (ribonucleotide-diphosphate reductase subunit RNR2): implicated via orthology, IEA based on RRM2B (Hsa)
- RNR4 (ribonucleotide-diphosphate reductase subunit RNR4): implicated via orthology, IEA based on RRM2B (Hsa)

Disease: autosomal dominant progressive external ophthalmoplegia with mitochondrial DNA deletions 5
A chronic progressive external ophthalmoplegia that has material basis in heterozygous mutation in the RRM2B gene on chromosome 8q22.3.
Identifier: DOID:0111518
Synonyms: autosomal dominant progressive external ophthalmoplegia 5; PEOA5
Parent terms: is a autosomal dominant disease; is a chronic progressive external ophthalmoplegia
